# THAPSIGARGIN

Organism: Homo sapiens
Source: Harmonizome dataset DGIdb Drug Targets 2026
Set type: drug
Association: protein-drug associations by data aggregation and curation
Measurement: association by data aggregation

An organic heterotricyclic compound that is a hexa-oxygenated 6,7-guaianolide isolated fron the roots of Thapsia garganica L., Apiaceae. A potent skin irritant, it is used in traditional medicine as a counter-irritant. Thapsigargin inhibits Ca(2+)-transporting ATPase mediated uptake of calcium ions into sarcoplasmic reticulum and is used in experimentation examining the impacts of increasing cytosolic calcium concentrations. (Chemical Entities of Biological Interest Ontology, CHEBI_9516)

Genes (4):
ATP2A1, HSPA5, MTOR, ATXN2

Link: https://dgidb.org/results?searchType=drug&searchTerms=THAPSIGARGIN
